Organism: Homo sapiens
Source: ChEA3 tissue library, muscle
Content: genes co-expressed with the factor in samples of this tissue

Co-expressed genes (300):
LRRC20, FXYD1, DUSP26, ILRUN, CACNG6, SCN1B, CBX7, TMEM143, FBXW4, ST3GAL3, NEURL1, SHISA4, UBAC1, PLPP7, COX6A2, GAMT, CNKSR1, PEX5, DMTN, ASB10, CACNG1, PPP1R1A, KCNA7, MAF1, ADSS1,
TMOD4, IMPA2, EEF1A2, PROB1, IPO13, KCNJ12, CCDC69, TMEM38A, KLHL38, ASB12, ZNF784, DYRK1B, LRRC14B, MACROD1, RNF10, TMEM52, TNNC2, RXRA, PDK2, MYOZ3, PPM1J, DBNDD2, MAPK12, ACADS, LMO1,
SYPL2, LBX1, RTN2, TCEA3, UBE2D4, CRAT, PHKG1, THRA, TADA2B, HADH, DVL1, BTBD6, FHOD1, PIP4K2B, ZNF76, FHL3, SEMA6C, CFAP46, MYLK2, RSAD1, DENND4B, CTDNEP1, ARAF, ASB16, HJV,
MYADML2, PEBP4, SH2B2, DUSP13B, CACNB1, TEF, TCAP, ANKRD23, DYNLL2, KCNJ11, NLRX1, DEXI, CHRNA10, NKAIN1, STK25, VPS4A, C19orf47, HIF1AN, DUSP29, KCNS3, SEMA4D, LDHD, C22orf39, FITM1, RPUSD4,
MDH2, ARX, RPL3L, ATG4D, CAMK2B, RGMA, SLC24A3, WDTC1, HDAC11, CUEDC1, FASTK, PGAM2, SGCA, GOT2, ORAI1, RNF157, NOL3, CLYBL, CAMK2A, ART1, SAMM50, ZNF853, NMNAT3, PHYH, CMBL,
PLAAT1, MEF2D, STBD1, SIRT3, BAG1, ENO3, RILP, ANK1, TRIM7, WDR62, MRPL38, TECR, SMTNL2, ACHE, DHRS7C, MAP2K7, FAM50B, SYNPO, FBP2, GPD1, POU6F1, COQ9, MAOB, HOXC10, DNASE1L1,
SMTNL1, SLC25A11, KEAP1, LSMEM1, STAC3, PGM1, MVB12B, KIF1C, NATD1, STIM1, FAM220A, UBL4A, ATP2B2, FAM78B, COQ8A, ARHGEF10L, MAPT, CHCHD10, PTP4A3, OSBPL1A, NGRN, TBC1D17, SRRD, S100A1, AKAP1,
KCNT1, RPP25L, PERM1, IDH2, ZNRF1, SLC29A2, TMEM201, USP2, PACSIN3, TLE2, CARM1, TBX1, DBNDD1, ACADVL, SMDT1, TCF15, TSPAN7, RNF123, DCAF11, USF2, PYGM, UCKL1, ECH1, CNNM4, PLA2G4F,
MAP3K10, AMIGO1, ZNF524, LINGO4, ALDH5A1, QDPR, SETD3, SBK1, CLIC5, DHPS, TNNI2, C3orf18, TRIM54, PGPEP1L, SLC37A4, GPIHBP1, DUSP3, UBE2QL1, SCN4B, DCAF5, CCDC28B, NFE2L1, EIF4E3, CARNS1, GYS1,
ATP5F1D, MYBPC2, NDRG2, CIROZ, TFEB, PPP1R3F, P2RY2, MYOZ1, PRKN, NDUFV1, AIMP2, PDE4A, ATP2A1, CDNF, RORC, KBTBD13, CLUH, VWA7, ENSA, DNAJB6, PRPH2, CA4, HAGH, NDUFS2, ZNF358,
PARVB, ECSIT, PRSS56, COBL, UCP3, ESRRA, D2HGDH, C6orf136, PTGES3L, GID4, MAP6D1, ST6GALNAC2, ACO2, HHATL, TM6SF1, ATPAF1, KCTD2, MRPS24, CPTP, GMPR, APOBEC2, ALKBH5, MOB2, NPEPL1, AGMAT,
COQ10A, CUTC, PPP3CB, SATB1, FAM89B, KLHDC3, BIN1, NDUFB10, PRKAG3, TMEM233, NUDT8, TMEM11, OGDH, DUSP28, CIMAP1D, HEXIM2, PLCD3, TRAK1, MFNG, ALDH4A1, FAAH, TNNT3, CKM, MB, MLLT6

Transcription factor: FOXO4 (forkhead box O4)
